# Homeobox transcription factors (HBTF)

Organism: Drosophila melanogaster
Source: FlyBase gene groups

Nk-like homeobox transcription factors (NKL) (30):
- B-H1 (BarH1)
- B-H2 (BarH2)
- bap (bagpipe)
- bsh (brain-specific homeobox)
- C15 (C15)
- CG11085 (uncharacterized protein)
- CG15696 (uncharacterized protein)
- CG18599 (uncharacterized protein)
- CG34031 (uncharacterized protein)
- Dbx (Dbx)
- Dll (Distal-less)
- Dr (Drop)
- E5 (E5)
- ems (empty spiracles)
- en (engrailed)
- exex (extra-extra)
- H2.0 (Homeodomain protein 2.0)
- HGTX (HGTX)
- HHEX (Hematopoietically expressed homeobox)
- Hmx (H6-like-homeobox)
- inv (invected)
- lbe (ladybird early)
- lbl (ladybird late)
- lms (lateral muscles scarcer)
- NK7.1 (NK7.1)
- scro (scarecrow)
- slou (slouch)
- tin (tinman)
- unpg (unplugged)
- vnd (ventral nervous system defective)

Pou homeobox transcription factors (POU) (5):
- vvl (ventral veins lacking)
- pdm3 (pou domain motif 3)
- pdm2 (POU domain protein 2)
- acj6 (abnormal chemosensory jump 6)
- nub (nubbin)

Lim homeobox transcription factors (LIM) (7):
ap, Lmx1a, Lim3, Awh, tup, Lim1, CG4328

Sine oculis homeobox transcription factors (SIX) (3):
Six4 Optix so

Cut homeobox transcription factors (CUT) (3):
dve, onecut, ct

Prospero homeobox transcription factors (PROS) (1):
pros

Zinc finger homeobox transcription factors (ZFH) (2):
- zfh1 (Zn finger homeodomain 1)
- zfh2 (Zn finger homeodomain 2)

Paired-like homeobox transcription factors (PRDL) (19):
- Drgx (Dorsal root ganglia homeobox)
- Gsc (Goosecoid)
- Ptx1 (Ptx1)
- CG9876 (uncharacterized protein)
- PHDP (Putative homeodomain protein)
- OdsH (Ods-site homeobox)
- repo (reversed polarity)
- Vsx2 (Visual system homeobox 2)
- al (aristaless)
- unc-4 (unc-4)
- CG34367 (uncharacterized protein)
- CG11294 (uncharacterized protein)
- CG32532 (uncharacterized protein)
- otp (orthopedia)
- Pph13 (PvuII-PstI homology 13)
- Rx (Retinal Homeobox)
- Vsx1 (Visual system homeobox 1)
- oc (ocelliless)
- hbn (homeobrain)

Tale homeobox transcription factors (TALE) (8):
achi, ara, caup, CG11617, exd, hth, mirr, vis

Paired homeobox transcription factors (PRDH) (7):
- ey (eyeless)
- eyg (eyegone)
- gsb (gooseberry)
- gsb-n (gooseberry-neuro)
- prd (paired)
- toe (twin of eyg)
- toy (twin of eyeless)

Hox-like homeobox transcription factors (HOXL) (17):
btn, abd-A, zen2, zen, Dfd, eve, lab, Abd-B, ro, ind, Ubx, ftz, Antp, Scr, cad, bcd, pb

Identifier: FBgg0000744
Parent terms: subgroup of Helix-turn-helix transcription factors (HTH)
Child terms with annotated genes: Nk-like homeobox transcription factors (NKL) (30); Pou homeobox transcription factors (POU) (5); Lim homeobox transcription factors (LIM) (7); Sine oculis homeobox transcription factors (SIX) (3); Cut homeobox transcription factors (CUT) (3); Prospero homeobox transcription factors (PROS) (1); Zinc finger homeobox transcription factors (ZFH) (2); Paired-like homeobox transcription factors (PRDL) (19); Tale homeobox transcription factors (TALE) (8); Paired homeobox transcription factors (PRDH) (7); Hox-like homeobox transcription factors (HOXL) (17)
